Organism: Rattus norvegicus
Source: Gene Ontology annotations
Aspect: biological process
Evidence codes: IEA electronic annotation; ISO sequence orthology

Genes annotated directly (2):
- Klk14 (kallikrein related-peptidase 14): involved in, ISO
- Wnt10a (Wnt family member 10A): involved in, IEA; ISO

Genes annotated directly: acts upstream of or within, ISO (7):
- Dicer1 (dicer 1 ribonuclease III)
- Fgf10 (fibroblast growth factor 10)
- Fgfr2 (fibroblast growth factor receptor 2)
- Klf4 (KLF transcription factor 4)
- Plod3 (procollagen-lysine, 2-oxoglutarate 5-dioxygenase 3)
- Smarca4 (SWI/SNF related BAF chromatin remodeling complex subunit ATPase 4)
- Tfap2a (transcription factor AP-2 alpha)

Further genes annotated to more specific terms (35):
- Krt25 (keratin 25)
- Shh (sonic hedgehog signaling molecule)
- Atp7a (ATPase copper transporting alpha)
- Fst (follistatin)
- Dsc1 (desmocollin 1)
- Naglu (N-acetyl-alpha-glucosaminidase)
- Krt17 (keratin 17)
- Bcl2 (BCL2, apoptosis regulator)
- Smo (smoothened, frizzled class receptor)
- Ctsl (cathepsin L)
- Ngfr (nerve growth factor receptor)
- Foxe1 (forkhead box E1)
- Sostdc1 (sclerostin domain containing 1)
- Krt27 (keratin 27)
- Ctnnb1 (catenin beta 1)
- Gli2 (GLI family zinc finger 2)
- Igfbp5 (insulin-like growth factor binding protein 5)
- Krt71 (keratin 71)
- Notch1 (notch receptor 1)
- Krt28 (keratin 28)
- Runx1 (RUNX family transcription factor 1)
- Pla2g10 (phospholipase A2, group X)
- Tp63 (tumor protein p63)
- Lamc1 (laminin subunit gamma 1)
- Snai1 (snail family transcriptional repressor 1)
- Rhbdf2 (rhomboid 5 homolog 2)
- Fgf7 (fibroblast growth factor 7)
- Ext1 (exostosin glycosyltransferase 1)
- Foxq1 (forkhead box Q1)
- Tgfb2 (transforming growth factor, beta 2)
- Gorab (golgin, RAB6-interacting)
- Runx3 (RUNX family transcription factor 3)
- Tmem79 (transmembrane protein 79)
- Dlx3 (distal-less homeobox 3)
- Intu (inturned planar cell polarity protein)

GO term: epidermis morphogenesis
The process in which the anatomical structures of the epidermis are generated and organized. The epidermis is the outer epithelial layer of an animal, it may be a single layer that produces an extracellular material (e.g. the cuticle of arthropods) or a complex stratified squamous epithelium, as in the case of many vertebrate species.
Identifier: GO:0048730
Parent terms: is a morphogenesis of an epithelium; part of epidermis development
Child terms with annotated genes: hair follicle morphogenesis (39)
